Organism: Caenorhabditis elegans
Source: Gene Ontology annotations
Aspect: molecular function
Evidence codes: IBA biological aspect of ancestor; IDA direct assay

Genes annotated directly (2):
- mtm-3 (Phosphatidylinositol-3,5-bisphosphate 3-phosphatase MTMR3): enables, IDA PMID:18393358
- inpp-4B (PH domain-containing protein): enables, IBA

Further genes annotated to more specific terms (2):
inpp-1, daf-18

GO term: phosphatidylinositol trisphosphate phosphatase activity
Catalysis of the reaction: phosphatidylinositol trisphosphate + H2O = phosphatidylinositol bisphosphate + phosphate.
Identifier: GO:0034594
Parent terms: is a phosphatidylinositol phosphate phosphatase activity
Child terms with annotated genes: phosphatidylinositol-3,4,5-trisphosphate 3-phosphatase activity (1); phosphatidylinositol-3,4,5-trisphosphate 5-phosphatase activity (1)
